Gene list: Nephritis, Tubulointerstitial
Species: Homo sapiens
Database: Enrichr library DisGeNET
Set type: genes associated with a disease
Resource: https://www.disgenet.org

Genes (37):
- ACE (angiotensin I converting enzyme)
- AGT (angiotensinogen)
- ALB (albumin)
- ALMS1 (ALMS1 centrosome and basal body associated protein)
- ANGPT1 (angiopoietin 1)
- APOA1 (apolipoprotein A1)
- APOL1 (apolipoprotein L1)
- BCS1L (BCS1 ubiquinol-cytochrome c reductase complex chaperone)
- CCL1 (C-C motif chemokine ligand 1)
- CCL2 (C-C motif chemokine ligand 2)
- CCL7 (C-C motif chemokine ligand 7)
- CCN3 (cellular communication network factor 3)
- CCR5 (C-C motif chemokine receptor 5)
- CEP83 (centrosomal protein 83)
- CRP (C-reactive protein)
- CTNS (cystinosin, lysosomal cystine transporter)
- CYP2C9 (cytochrome P450 family 2 subfamily C member 9)
- CYP2D6 (cytochrome P450 family 2 subfamily D member 6 (gene/pseudogene))
- DCN (decorin)
- FABP1 (fatty acid binding protein 1)
- FAN1 (FANCD2 and FANCI associated nuclease 1)
- FGF2 (fibroblast growth factor 2)
- GZMB (granzyme B)
- HLA-DRB1 (major histocompatibility complex, class II, DR beta 1)
- HNF1B (HNF1 homeobox B)
- HSPG2 (heparan sulfate proteoglycan 2)
- IFT122 (intraflagellar transport 122)
- IFT54 (intraflagellar transport 54)
- MMUT (methylmalonyl-CoA mutase)
- MUC1 (mucin 1, cell surface associated)
- MUC5AC (mucin 5AC, oligomeric mucus/gel-forming)
- NGF (nerve growth factor)
- SDC2 (syndecan 2)
- SERPINB9 (serpin family B member 9)
- THBS1 (thrombospondin 1)
- TM7SF2 (transmembrane 7 superfamily member 2)
- UMOD (uromodulin)
